Cystosarcoma phyllodes
Homo sapiens, Enrichr library Rare Diseases AutoRIF ARCHS4 Predictions

Set type: genes associated with a disease
Resource: https://amp.pharm.mssm.edu/geneshot/

Genes (200):
CLUH, PRKCSH, SEPTIN9, PLXNB2, CHPF, COL16A1, SLC39A7, LRRC59, SELENON, MYH9, NDST1, CDC42BPB, LZTS2, MINK1, TRAF7, ADAM15, POFUT2, GPR107, VASN, PKM, HNRNPUL1, SURF4, SNX33, SCAF1, EIF4G1,
MYO1C, RAB35, APH1A, IRAK1, SERPINH1, GNB2, ACIN1, CAPN2, ZDHHC5, SLC12A4, CALR, PVR, SEC16A, PLOD3, ADAM9, PTPA, TFE3, LRP10, SUPT6H, EIF3B, PSMD3, RRBP1, DNM2, AKT1, DLST,
ANAPC2, INTS1, CNOT12, MGAT1, CAPNS1, BAG6, GTF3C1, RAB11FIP5, NOMO1, SLC38A10, CLPTM1, EHD2, NAGLU, GALNT2, ABCC1, KDM5C, WDR1, ANO6, LMNB2, NOP9, PTBP1, MMP14, MPRIP, PTK7, COPG1,
CTNND1, PLOD1, CENPB, TBC1D9B, P4HB, GBF1, LRP5, UPF1, SDF4, NIBAN2, TPD52L2, SLC4A2, RAB1B, BLTP2, ISY1-RAB43, LMNA, AKT1S1, SH3PXD2A, TPM4, CD81, BCAR1, EXT1, INF2, MXRA8, DAPK3,
NFE2L1, PTPN23, ATXN2L, ERGIC1, TRAM2, MRC2, SMG5, TNS3, SYDE1, OSMR, CYFIP1, RAD23B, RUSF1, TIMP2, PRPF8, MAPKAPK2, ACTN4, MOGS, PRRC2A, GANAB, LAMB2, CDC42EP1, ARHGAP35, GNG12, ITGB5,
INPPL1, RPS6KA4, TBC1D2B, EVC, TAOK2, PCNX3, CRTAP, LAMP1, LAMB1, YKT6, FLII, GRINA, NCOR2, KIF1C, FSTL1, TLN1, CARM1, GIPC1, CERS2, PLCB3, NOTCH2, KIRREL1, MAN1B1, ERF, TMBIM1,
HDLBP, SZRD1, ABL1, ANKRD52, UBE2Z, MGAT4B, STRN4, MYOF, SEC61A1, NUCB1, LRP1, LAMC1, ARHGEF11, EFEMP2, CLIC4, ZC3H7B, CTNNA1, NACC1, COL5A1, SHC1, CHPF2, FAM120A, DAG1, ITGB1, MLEC,
DVL3, PHRF1, CD151, RARG, TMEM63B, NID1, CAVIN1, AP3D1, GCN1, ACTN1, ARFGAP1, U2AF2, PLEKHM2, HMGXB3, FKBP10, RAB5C, BCL9L, LASP1, PXDC1, SLC9A1, ATXN7L3, FLNA, CAPN1, PIEZO1, TMEM214
